Organism: Homo sapiens
Source: Harmonizome dataset GeneRIF Biological Term Annotations
Set type: biological term
Association: gene-biological term associations from literature-supported statements describing functions of genes
Measurement: association by literature curation

Genes (38):
ABCG1, APOE, ARMS2, C2, C3, CAPN5, CCR3, CD36, CETP, CFB, CFH, CFHR3, CFI, CFP, COL1A2, CRP, DUSP1, EGR3, ELN, EPAS1, FLT1, GLB1, HTRA1, KDR, NRP1,
PGF, PLXDC1, RORA, SERPINB5, SERPINF1, SERPING1, SKIC2, SOD2, THBS1, TIMP3, TLR3, TOMM40, VEGFA

Gene list: neovascular
